Organism: Homo sapiens
Source: Enrichr library DisGeNET
Set type: genes associated with a disease
Resource: https://www.disgenet.org

Genes (18):
ADSL BCOR CREBBP DHCR7 EP300 HERC2 INPP5E MGAT2 NAA10 NDE1 NGF NTRK1 PAH RAI1 SLC6A17 SLC6A8 SLITRK1 TMEM231

Gene set: Self Mutilation
